# NONMMUG005427

Organism: Mus musculus
Source: miEAA, NPInter precursor

microRNAs (8):
mmu-mir-27a, mmu-mir-421, mmu-mir-145a, mmu-mir-224, mmu-mir-212, mmu-mir-222, mmu-mir-150, mmu-mir-27b
